GO term: adenylosuccinate synthase activity
Species: Arabidopsis thaliana
Database: Gene Ontology annotations
Description: Catalysis of the reaction: L-aspartate + GTP + IMP = N(6)-(1,2-dicarboxyethyl)-AMP + GDP + 3 H+ + phosphate.
Identifier: GO:0004019
Parent terms: is a ligase activity, forming carbon-nitrogen bonds
Aspect: molecular function
Evidence codes: IBA biological aspect of ancestor; IEA electronic annotation

Genes annotated directly (1):
- ADSS (adenylosuccinate synthase): enables, IEA; IBA
